# Sarcoma (part 2 of 2)

Organism: Homo sapiens
Source: Harmonizome dataset DISEASES Text-mining Gene-Disease Association Evidence Scores 2025
Set type: disease
Association: gene-disease associations from automated text-mining of biomedical literature
Measurement: association by text-mining

A usually aggressive malignant mesenchymal cell tumor most commonly arising from muscle, fat, fibrous tissue, bone, cartilage, and blood vessels. Sarcomas occur in both children and adults. The prognosis depends largely on the degree of differentiation (grade) of the tumor. Representative subtypes are liposarcoma, leiomyosarcoma, osteosarcoma, and chondrosarcoma.. A malignant mesenchymal neoplasm arising exclusively from the soft tissues. Representative examples include soft tissue sarcoma, extraosseous Ewing sarcoma/peripheral primitive neuroectodermal tumor, and malignant hemangiopericytoma.|Neoplasms developing from some structure of the connective and subcutaneous tissue. The concept does not refer to neoplasms located in connective or soft tissue.|A cancer that affects connective tissue resulting in mesoderm proliferation.|A malignant mesenchymal neoplasm arising from muscle tissue, adipose tissue, blood vessels, fibrous tissue, or other supportive tissues excluding the bones.|Type of cancer of the bone, cartilage, fat, muscle, blood vessels, or other connective or supportive tissue. (Experimental Factor Ontology, EFO_0000691)

Genes, continued:
FBL, RAD54L, AVP, CCNT1, H2BC1, CTNNA1, MELK, EFNA5, GRHL2, CAMK4, SYN3, GRN, TNFSF13B, ATIC, PCGF2, DUXB, STIM1, CXCL3, FOXA3, RBM10, TIPARP, BMPR2, AOC3, ATG13, GAB2,
SETMAR, KIF20A, ACVR1C, PRG4, TRRAP, TTF1, TRAT1, MYH1, SYNGAP1, LZTR1, CD177, NFE2, RSPO2, GTF2I, RYK, DDB2, SETD7, PRKCI, PTS, IGLL5, GPI, RAB11A, EFNB1, EBF1, GTPBP4,
PADI4, PITX2, PAX1, HLA-DRA, F8, ZNF609, RPA2, ADRB2, GDF2, CLDN18, BTG2, CYP2C9, MAGED4, HUWE1, PDIA3, ZBTB4, HOXB7, ABCA1, PTK7, DUSP12, ILF3, TNFRSF25, GRB7, H2BC17, NOBOX,
SALL2, S1PR1, GREB1, AIM2, WAS, IQGAP1, ZNF384, SLC44A4, DPYD, MUC2, CLDN5, DLX2, TSHR, OLIG1, DDB1, MLLT10, ESCO2, MRTFA, CYP26A1, HMBS, PGK2, PIK3C2G, HOXB1, SLX4, CYP2D6,
PF4, WWOX, ERCC4, ACVR2B, FZD8, OGG1, NKRF, NR1I2, USP9X, SLIT3, YTHDF1, ACE2, STN1, LPP, CD160, CALB1, E2F7, RB1CC1, NTSR1, LTBR, ITIH4, ESPL1, SEMA3B, COL11A1, AHCY,
LAMP3, SMURF2, BHLHE40, LSM2, DAG1, PSMB8, REC8, TNFAIP6, SNRPC, PARK7, SLC1A3, CAVIN1, H2BC12, H2BC9, SYCP1, IRF5, KSR1, CDC27, CPT1A, COL4A1, ZNF296, C4A, CDH4, RASD1, TPBG,
RRBP1, KDM2A, NEDD9, EDNRB, FZD2, PARG, RRM2B, ATF2, PTTG2, PRKCZ, DCTN1, NFIA, SEMA6A, TOX, S100A10, SHMT2, RECQL5, USP1, WNT2B, TCF7L1, FIP1L1, HNRNPU, STEAP3, PHB2, GCM1,
ANKRD1, H2BC3, SIRAL1, CLEC11A, CD79B, H2BC11, EPOR, KDM5C, KAT7, TNFSF12, GSN, PER2, SLC9A1, PDX1, CLSPN, NOX1, FOXP2, GSTM1, NOD2, IGLON5, E2F5, H2BC18, NEDD8, DDX56, DYRK2,
FGF23, SUMO2, FANCL, SLC31A1, MS4A1, BRD8, RHAG, HOXD10, MCM5, GNL3, MEOX2, AFAP1L1, CAMK2G, FDPS, NTHL1, ACSL4, ALDOA, WNT5B, TRAF2, RNH1, ADAM12, IL32, MYLK, MSI2, EFNA3,
EFNA2, CASP6, ZIC2, FBP1, LCOR, MAMLD1, MMP8, LCP2, CA2, CDY1B, ATXN1, ABCC3, MAP1LC3A, ITCH, CGB5, PIK3C2A, DDX21, IFNAR2, AKR1C3, ATG3, SLC29A1, PLEC, GDF9, KLRB1, SLC34A2,
MAP3K8, RXRA, IRF2, H2BC14, SMAD9, TFG, FZD4, SSX3, ENPP2, PIWIL3, YTHDF3, H2BW1, NUP214, TNFRSF10C, CDK3, TP53BP2, MAP4K4, E2F6, PSPH, FZD5, CCN4, H2BC13, DAB2, RRAD, COL4A2,
ZFHX3, YAF2, LAMP2, ERC1, MTA1, PLXNB1, MOB1A, PHLDA1, BCAT1, BCAN, EPHA7, MAP2K7, S100A8, MSC, ARHGAP1, WAPL, H2BW2, TSPY1, INPP4B, CHAT, EPHB1, IRS4, TLR1, PPP1CB, ITPR1,
CCN5, SEC31A, PSEN1, CA4, TBX18, SLMAP, PLIN2, CALCR, CTBP2, SMURF1, NPPB, CLEC9A, MAPKAPK2, SFTPC, SMN2, SLC7A1, MAOB, MXI1, GABPA, INHBA, WNT10B, UBE2I, MPRIP, ARF3, EMX2,
RND3, PTPRK, FANCF, ESCO1, ESRP1, SLIT2, KIF7, PPFIBP1, MATK, MS4A4A, PFN1, STEAP4, BIRC7, TNFSF14, TKFC, NRP2, ICMT, PTK6, ROBO1, EHF, AGO1, TP53INP1, GINS2, PROK2, EEA1,
S100A1, FBN1, G6PC2, TMEM127, ITGA7, OPTN, BCL3, LY9, CYP3A5, MAP4K1, NHEJ1, FOXD1, A2M, GDF6, LAT, TAGLN3, HHAT, CCR9, CDH13, CSNK2A2, MAGEA9, TEAD3, FANCG, CER1, SOX21,
PRKG1, TLE4, NELFCD, SETX, CDC37, ENTPD2, RSPO3, XAF1, HELLS, ZPR1, SATB1, VIRMA, MAOA, LAIR1, DNAJB7, ESRRA, SMPD1, HNRNPL, SPANXA1, FZD9, SMTN, TRIM71, SGCA, GRIN2A, RUVBL1,
FABP5, MIER1, MAGEA9B, CUL2, TIMD4, MYH7, GRK2, MC3R, SALL1, FBN2, LDHC, CHD7, GOT2, VGLL4, LMO1, VPS4A, PPP2R2A, HOXA11, RAB22A, AMFR, LILRB2, GZMM, REC114, STK24, ITGAL,
HDAC5, SERPINF1, PTGER3, ADAMTS1, C3AR1, LOC112694756, TNFRSF12A, GAD2, MYBL1, ATF7IP, SERPINB2, KCNH1, TNMD, CITED1, CTSG, ATXN1L, NEFL, HBB, ACHE, METTL1, VSIG4, CKS1B, TIAL1, UBE2K, XCR1,
PRDM2, CSMD3, MYL1, CAPN6, TAF1, EGLN2, TNFSF18, MEF2B, ALDH7A1, VIP, SPANXA2, KDM4D, POU3F4, TNFRSF1B, TOP3A, SS18L1, RNF168, CCNG2, ADAM9, ENDOG, EGLN3, APLNR, ICAM2, IRF9, PYDC1,
SPDL1, DRD2, GLG1, RAP1A, DDX6, ZNF217, CRY2, CCR3, ITGB5, CBX4, AQP5, AMBP, DNA2, IRX2, MUC6, GDF11, NR0B2, SYNE1, ARHGAP25, GNA12, ARHGDIA, SLC2A2, COPS5, MAT2A, NCAPG,
PORCN, CCNH, XPR1, BMP5, GABARAPL1, TXNRD1, SLC17A7, GPC4, CXADR, CBX1, ZNRF3, FDCSP, LIG3, ELF4, TRIM63, IL13RA1, EFNB3, LPAR1, GAGE1, RALB, RBMX, TRIM11, AGTR1, CYP17A1, SPEN,
PCSK5, TERF2, CREB3L4, HOXA7, TUBB, GPER1, KMT2B, EPOP, TPI1, MTHFD2, EDN2, MLH3, RTL1, ATRIP, LDLR, DNM1L, BHLHE41, RAD9A, PRMT8, PRMT6, IFITM1, ITPR3, CCL11, NUPR1, ACO1,
OLR1, NFATC2IP, FGF11, SOX18, MCM10, MAU2, MCF2, NAPRT, NR2F1, TGFBI, IL11RA, KLF15, ITGA9, NRCAM, LCN2, GREM2, HLA-DPA1, COL7A1, ACTN2, SP100, PPL, UBR5, CCNC, EPB41, CCAR2,
ICAM3, DSG3, BACE1, WWP1, ANTXR1, RFC4, POU3F3, DHDH, EDNRA, TUSC2, HOXA3, HSPD1, F2R, TLX1, GHRL, ENO3, UBQLN2, CTNNA3, SULF1, USP22, TRAF7, HRK, BMP3, SLC67A1, LRRK2,
APOB, PIK3R5, TGM2, CASP4, MBNL1, DPF2, FANCE, UPF1, FLNB, SUV39H2, ABCC5, MACROH2A1, TCF21, CCNK, RYR1, TUBB2A, NDN, NTS, BRIP1, GPC6, CAV2, SDC3, ANK3, CPSF6, USF1,
MAP1S, RELN, TRIM25, TREM2, UCP2, ANK1, TIMELESS, TNK2, BMPR1B, CHI3L1, HHLA2, FZD6, POLB, MPP2, ARHGAP35, PPARGC1B, CBX8, SCIN, PTH1R, KIR3DL1, SMYD2, ACTG2, CDH6, BLM, EPRS1,
CEP57, IL6ST, RNASEH1, IFI16, MYL9, RPL13A, JMJD6, SPDEF, RMI1, TACR1, MYH2, PGBD5, RNF8, MCM6, TNNI1, CUL4A, GART, IL10RA, PTPN2, CTDSP2, UTRN, PGAM1, ATG14, PDLIM7, PLIN1,
IKBKE, MYH3, TRAF1, LGR4, SDCBP, RBM14, CBFB, SCD, PPP1R12A, WNT9A, ASGR1, BST2, SRGN, PLD2, SREBF2, DSG2, CNOT1, RIN1, POU4F2, CGB7, DACH1, PPP2R5E, EIF4A3, ZMYM3, ASH2L,
PDS5A, SMIM20, CEP55, RPS6KA5, BLK, DHODH, HHEX, IFIT3, RAD17, KARS1, ARSL, FXR2, SFRP4, KRT10, MMP16, G6PC3, SOST, MTSS1, LTK, VASP, DIRAS3, GABARAPL2, BCL11A, CDC5L, NEUROD2,
CD3G, KIR2DL3, HOXA13, DAPK3, PHC1, TBL1XR1, LAMA1, CDCA5, PRMT7, GCLC, TRIP13, NFIX, HAGH, ZC3H13, STYXL1, PCBP2, NECTIN3, XDH, DACT1, AIFM2, RAP2B, PDK4, PRDM9, CARD11, PLK3,
CHRD, TRIP6, CEBPD, SERPINH1, NEFM, YTHDC2, AGTR2, PRR5, LHCGR, TRIM8, OGT, ZP3, KIF4A, SIGLEC1, AFAP1, LTB, RPL22, ATP2C1, GRM1, EPHB3, WASF2, PIM2, SEPTIN4, LGMN, MFGE8,
UPP1, KCNJ6, ABCC4, TAB1, PCBP1, APOBEC3B, RAD18, VAV2, PROS1, MFN2, TPO, P4HB, PCGF6, MYOM2, G3BP2, MED20, PCSK1, TMSB4X, RBM39, SMARCD2, ACTG1, HMGB3, PDHA1, KLF3, HLA-DRB1,
CNTN6, APOBEC3G, TPCN1, LY96, NUTM2G, EFEMP1, ATG16L1, DDX41, HDGFL1, NLRC4, FOXJ1, ELAVL4, DUOX1, PIK3C2B, GH1, AMBRA1, AURKC, MAP2K5, MDFIC, PKMYT1, NUBP2, ZMYND8, MEIS2, OTX1, STMN2,
PSEN2, CDK13, ZMYM2, KIR2DL4, RCE1, ADGRB1, HSPA9, SND1, VAV3, CD200R1, KISS1, CREB3, SMC4, SPHK2, RASSF3, RBBP5, CCN6, DLGAP5, PDK2, LINGO1, UTY, BRD1, COL5A2, GRM5, JDP2,
F11R, VGLL1, DAPK2, CBS, PTPN12, HLTF, CHD3, NPIPA1, DNASE1, TUB, CYP2E1, POU2F1, EDN3, RPA3, MAP3K2, ACVRL1, PTX3, HOOK3, CHMP2B, CACNA1C, PTPRJ, IL1RN, PC, CNTN2, CLTCL1,
TCF15, MATR3, SIK1, TAOK1, RPS18, STING1, UBTF, WDR20, MUC5B, FDX1, LRIG1, IKZF3, RASSF2, SIX4, RAET1E, PANX1, SEPTIN9, PPIF, MAD2L2, CORIN, ALDH1A2, CRH, CA12, CNN1, NCF1,
IFIT1, TNNT1, RNASEL, UVRAG, EGFL7, ADM, TNFRSF11A, AGAP2, COL6A1, SRRT, CCL25, HCN4, MRC2, GTSE1, WDHD1, HLA-DMA, MYL4, IMMT, CAPRIN1, PCLAF, PPP1R1B, LAMC2, NAIP, RBFOX1, ZP2,
FZD3, NLRP1, SMC1B, ORAI1, PRMT3, SLC1A2, IRX3, TLE3, GSDMD, NEFH, FOXK1, SRPK1, WNT10A, ACTN1, KRT13, CCNF, LPL, UPK3A, PROCR, CAMKK2, COMP, WDR4, DVL3, NLRC5, NUF2,
MAG, NFYA, PRDX2, WWC1, RTL9, CDCP1, APOA1, DEPDC1B, HOXC6, GDF7, FAT3, ALKBH1, KLF1, TNRC6A, CDC73, RAD23B, STAB1, BPTF, FAT4, MICA, RASA2, DLG2, ADAT2, MAGEA8, SESN1,
DLX1, HAND1, PRODH, ASPN, ORM1, SCGB1A1, REEP5, MTHFR, SCN5A, ECT2, FOXQ1, MKNK1, CDCA8, RPS20, NAV2, GABBR2, ESRRG, LAP3, SRGAP2, DMRT2, ROR2, KPNA2, REV1, EIF1AX, PLP1,
THAP11, ING4, FTL, BICC1, PPP2CA, CD37, ZC3H7A, NR2C2, VMP1, ZFPM2, DFFB, C5AR1, MAEL, NNMT, PPRC1, PTGS1, ASPM, FGL1, COX4I1, MRPS7, RASGRP1, LRPAP1, SENP1, RASSF10, TNFSF15,
TPD52, CLDN3, ERBIN, SMG1, GHRH, LAMA2, DOCK1, PYCARD, METTL16, U2AF2, CASZ1, HEYL, USP19, PTPRT, ALOX5, HTRA2, COPS3, CBX6, INCENP, EPS15, ATOH7, FRMD6, USP14, PFKP, ENPEP,
ELL, ING1, GSDME, YEATS2, PERP, USP28, SGO1, ATP7B, SIGLEC10, HOXB6, MPL, ATXN2, LIMA1, COL6A2, KIF14, DHX58, MBD4, PPP1R13L, DDX1, SQLE, AGK, HOXC8, HOPX, GOPC, CPSF3,
ZFP1, SRSF10, NUP153, CCL1, PARP3, NFATC4, MST1, TNFRSF10D, RNF4, CXXC1, ELAVL2, GZMH, BICRAL, FANCB, TNFRSF21, SRSF6, TDP1, CIRBP, LIPI, PDS5B, HASPIN, UBA1, STRAP, CYP26B1, ACO2,
MAP3K4, CHD9, RAB2A, F7, NPHS1, CAV3, ANGPTL2, PIKFYVE, PTGES, PTPRS, DAAM1, DCLK1, CPM, ERCC6L, GID4, AIMP1, ORM2, LHX3, SMYD3, EFNA4, CLTA, MALT1, PIP4K2C, SOX15, GJA5,
TSPAN7, RPS3, PHF10, RIPK2, CDY1, PREX1, RTEL1, SIRT4, SIGLEC7, GZMK, NTN1, HBZ, BATF, GLUD1, PPP1CC, NFAT5, NTAN1, GRIA2, GINS1, HGFAC, ASL, JMJD1C, RBFOX2, CLOCK, TUT4,
HOXA2, PAWR, COL5A1, PGAM4, PPP3R1, RPS24, KCNJ11, TDRD1, PTGER1, LEPR, TRIM33, MTHFD1, PCNT, KCNN3, S100A11, GGPS1, ALDH18A1, TIMP4, GJB2, NUSAP1, KCTD12, FOXE1, GNA13, ACKR4, PIAS3,
MYH10, XAGE2, BOK, DUOX2, PREX2, MTR, RAPGEF3, GLRX, PDE5A, JCHAIN, RUVBL2, VRK1, RACGAP1, CRY1, SEMA4F, LIG1, CAPN3, SERPINB9, FEV, HOXB5, RNASE1, PGD, UPK2, PTBP2, PDE4DIP,
NRF1, RNF223, PFKFB4, KANSL1, RAP2A, MDH2, CELF1, SOCS2, RSF1, HP, CYP2C19, MTBP, PGRMC1, SEPTIN7, LAMB1, SKIL, TAT, DSPP, LAMC1, L3MBTL2, GH2, TFDP1, SPAM1, DNER, P2RX7,
SHMT1, CDX4, CHCHD7, DYRK3, NOD1, CSN2, PCK1, NNAT, BIRC6, CDY2A, E2F8, DYSF, PSMD10, HOXB2, KAT8, POLA1, PALLD, TFF3, ACACA, NANOGP8, LBX1, TKTL1, HOMER3, DUSP2, ARTN,
HK1, TXNDC9, GCLM, ING2, GTF2B, CLDN11, SMPD3, EPGN, HAVCR1, SSTR5, PPP1CA, KLC1, DMAP1, ASF1B, TBX20, PPP1R15A, HJURP, OPRM1, WFDC2, TMIGD2, NUTM2E, SERPINF2, BCHE, CRTC3, FOXL1,
PIM3, MYO5A, BAIAP2L1, MARCKS, PIEZO1, FBXO5, AKR1C1, RPS27A, PIK3IP1, TNS1, GRIA1, RPS19, ZC3HAV1, ILF2, REV3L, PIP4K2A, LOXL1, CDK19, STC2, UNG, CAGE1, HSPA1A, FLNC, UPP2, CSE1L,
ASH1L, GHR, PIAS4, EN2, PCGF3, NUCB1, BAG1, EIF3E, PF4V1, WNT8A, SLC35A2, ANK2, HOMER2, KDM3B, KLF10, ANLN, PAPOLA, FMOD, PVALB, ROBO2, SIRT5, TPSAB1, MKNK2, CAD, CUL4B,
OAS1, PAPOLG, PUM1, AQP1, IRX1, ATOX1, GRM4, SCGB3A1, MBD2, DLAT, LDHD, TP53AIP1, VAPB, CSNK1E, SLCO1B1, AHNAK, KCNG1, PRKD2, MYL3, HMGN1, HES6, RHOQ, IL21R, ASF1A, YWHAQ,
ZNF592, IFNE, POLM, POLL, CDR2, HSD3B1, RGS1, MAP3K13, GOLPH3L, LCP1, EYA4, CRYAB, METAP2, RAP1B, SPO11, GP6, PRNP, SET, ASCC3, STAU1, DSG1, DTYMK, DCAF1, EPHA5, NSUN2,
CDC16, FAH, ABRAXAS1, ZFP36, BAZ2A, DDX3Y, EPHA10, BMX, NOS1, SMARCAD1, SPRED2, HOXB3, IRAK4, COL4A3, CALCA, GMPS, ACSS2, AGAP3, SFRP5, HNRNPF, PTPN6, ARID5B, TRPV4, IL16, ARGFX,
ZFX, APCDD1, RAB3IP, USP31, TRIB3, WNT16, ACSL3, SYNCRIP, PDHB, CSF2RA, MMP15, SLC22A2, USP18, ST8SIA4, FPR1, MAGEB3, CENPS, H1-2, SUSD2, CTHRC1, MT1G, CHIA, SPAG5, SCO2, DNM2,
SLAMF9, CMA1, LRP2, KPNB1, CS, CGB1, ST6GAL1, MT2A, TNS3, TIRAP, L1TD1, RAD51AP1, PTPN3, NELL1, CCR10, NRXN1, WRAP53, UCP1, LASP1, PDLIM5, RLBP1, PRPH2, BAG3, RAB23, CYP3A7,
LAMA5, HPX, NME2, KLF11, NFIL3, ULK2, CSNK2A1, SERPINE2, XRN2, CYP2C8, KNL1, TMBIM4, NEDD4L, RBP1, E4F1, PDZK1IP1, KMT5B, OBSCN, BCL9, ACTN4, ARHGEF2, SDF4, SPINK1, SAP18, ZBTB10,
PHLDA3, NAT10, TNNT3, PDE11A, HLA-F, DDX39B, ETV7, SNRK, SH2B3, PEF1, ETV3, ADK, SAA1, PIDD1, SAMHD1, RPL19, HCFC1, RPA1, WDR77, CTDSP1, C1S, CSDE1, NFATC3, KLHL11, TUBA1A,
NOP2, HNRNPH2, STK33, DNAJA4, SPOPL, ING5, FOXP4, KDSR, LRIG3, AZU1, TOMM20, TPMT, CMBL, HOMER1, KDELR2, EME1, SRCAP, TAB2, SEMA3F, NBPF12, DDC, FZR1, DLX6, PRKD3, APOD,
DMP1, YIPF1, FAM193B, MYL12B, STARD13, OSMR, USP13, MTA2, CD300C, FOXR1, EMP1, KIF18A, VPREB1, SSTR1, FKBP5, LYZ, DBF4, WNK1, CPEB1, CBLL1, PHF20, PHLPP1, CTC1, TRPM7, DHX36,
S1PR2, RLIM, SETBP1, PIR, EBF2, RFC2, NCOA6, SERPINC1, MMP28, FBXW8, SLC6A3, CLIP1, GJB6, PPIB, RAPGEF4, IRX4, FLOT1, GPR20, BMP8B, SAGE1, GSDMA, SERPINB1, MFN1, KREMEN1, ELOC,
HOXD4, ITM2A, CHMP2A, UIMC1, GCK, RPL26, RETNLB, ECM1, CD300A, DPP8, MAP3K11, ATG4B, TLX3, IFNGR2, PFN3, HDAC7, DBH, MX2, BRMS1L, CCNT2, SLC11A2, DPP9, PROK1, CLIC1, AGO3,
GEN1, NRTN, NPM3, ABCB4, KHDC1, TGM1, LOXL4, CENPM, BACH2, TFPI, XRN1, BRMS1, NID2, ATAD5, EVX1, BOLL, ZBTB33, TM4SF1, SRGAP3, PAPOLB, PSMB10, CBR3, CTPS1, HAS3, BLNK,
PSPN, A2ML1, FMR1NB, SULF2, HSF1, CXXC5, UGT2B4, WWP2, CEP72, KIF1B, NKD2, FCER2, CEACAM6, IL1RAP, PIAS1, NDRG4, PCOLCE, TRPC1, KIFC1, CLEC4G, DRAM1, ATG10, ZBTB7A, PLOD3, GADD45G,
RPL32, PLAGL2, ARHGEF7, PNPLA2, TSPAN8, SSRP1, CCL14, ATAD2, BAIAP3, RHOJ, PARD6G, CXCL6, CHAC1, ADAMTS4, NBPF10, SF3B1, PTPN14, LRTM1, HIPK3, KNSTRN, AMHR2, VDAC2, AKAP9, NR1D1, CMTM6,
SETD1B, LGALS8, NXT1, SLAMF8, CNR1, TSLP, SLC19A1, CLCN3, KIF23, BCL7A, FRG1, HLA-DQB1, LMX1B, KCNA1, SIAH1, RANGAP1, ALDH1L1, TRIM21, PLXNA2, MAD1L1, CPT1C, UMPS, TNFRSF13C, TMEM11, USP15,
GFM1, MYCBP2, SUN1, KIF15, ACIN1, ASPH, RTN4, OMG, DUT, KLKB1, SNRPA, RPS14, ELOB, RGS4, AFF3, TNFRSF6B, VTA1, RGMA, PARVB, PFN4, SERPINA5, ATP2A2, CLEC12A, SMC5, SLC18A2,
FAM50B, IREB2, NBR1, MZF1, FBXO4, APLN, TOM1, HUS1, DSC3, HAMP, BAG2, CCT6A, KMT2E, PKP3, CP, SAG, CDK20, FBP2, PRC1, ALYREF, DIS3L2, KRT1, KANK1, RBM3, NFYB,
PIF1, GRPR, MMP24, PRLR, ATF5, VASH1, SPIB, MOB1B, KLK2, CAMK2A, TTYH1, TUBB6, MAPRE3, NR1H4, RPSA, BAZ1A, CDC34, PLA2G4A, MAP3K3, TDRD3, SLC38A2, CNTLN, ASAP1, ARHGAP26, DNAJA1,
DEFB1, NMU, IL4I1, IFNL1, TUNAR, POU2AF1, GNA14, NBPF1, MCU, EIF4G3, CRLF2, PDCD6IP, NEIL1, SLCO2A1, ACKR1, BAMBI, HOXB9, RASSF6, STC1, PTP4A3, TNFSF8, SH2D2A, TAP1, CASQ2, SCGB2A2,
EIF4G2, TLR6, ERRFI1, EMD, FATE1, ALDH2, PRDX3, ATG101, PARD6B, GFPT1, CES1, BMP15, LIPT1, UPRT, ARHGDIB, TRIP10, PCSK7, AQP3, CASR, PTPRA, LHX8, MTUS1, RIC8B, OTC, IPO7,
FXYD5, PLXDC1, CUL5, HOXC5, PRKCE, TUBA4A, ETAA1, H2AB1, HTATIP2, UGT2B17, UBE2N, ZBTB46, FAF1, SPAG9, MEGF10, H1-5, RMI2, TGFB1I1, DIAPH1, HOXD9, SIGLEC6, ENPP1, WNT9B, NPC1, ADAM28,
GGCT, SOHLH1, CT45A1, CD53, GALP, PROM2, SLBP, SHC2, IFITM3, GPR132, CAPN1, CEMIP, FIS1, CD93, BEST1, LAMA3, ALOX15, ITGA11, AMOTL2, RBM15B, NCF2, SUCLG2, PPP4R3B, VGF, MAP3K12,
USP11, MAPK15, SHBG, CD72, TUBA1C, MUC17, TAF9, DNAJB8, LPCAT3, CGB2, GJB1, NKX3-2, RCAN1, KCNA5, CALCRL, EDIL3, ADGRE2, P2RY8, UGT2B28, NOP10, MGLL, PACC1, ANKRD2, IRX6, ACTL6B,
UGT2B15, GATAD2A, IL37, RAMP1, TUBA3D, COL11A2, USP17L2, BANF2, EPPK1, TRAF4, NKX2-8, STARD7, TRPA1, HSPA6, IL1R2, KL, TECR, TNNC2, PI4KB, PCSK6, BBOX1, MEFV, ADGRA2, RND1, RAB7A,
RHOH, KDM5D, ARID3B, MBNL2, UGT2B7, CHMP5, LGR6, FBLN1, MBL2, PYY, CTF1, ESAM, SMG6, WASF1, SRSF9, TMEM97, AVIL, PFKL, NRL, LIMS1, DDX10, SLC17A6, FBXO11, AK1, PARP15,
LIAS, CDCA3, BTNL2, TUBB8, SPOCK1, MARK3, CCL16, ONECUT2, PIK3R4, NFKBIE, RFC5, MAP4K3, AIRE, CASP5, ST14, SLPI, SULT1E1, CCL15, SUPT16H, IL12RB2, SSBP1, SART3, KMT5C, FDFT1, KIF18B,
RBP2, TRPC4, UGT1A5, ALDH3A1, PRTN3, CREG1, PHC2, ARL4C, SHPK, ARID3A, LIPE, CYBA, SPINT1, MYCBP, ESM1, KHDC1L, RETN, SNCG, ZFP64, PMCH, PLXNB2, SLC16A7, ZFYVE9, PTPRF, UNC119,
TANK, DUXA, NHP2, NLK, PIM1, MAPK6, CKAP2, AGR2, DISC1, ZFP36L1, TSPO, GNB1L, RGS5, APBB1IP, SLC45A2, TNPO3, C1QA, RPL27, ERO1A, PAK5, ZFP36L2, NEB, LIX1, GJC1, HOXA1,
KLK10, UCHL5, GNRHR, UGT1A3, BTN3A1, YBX3, BAG4, MFAP5, LBR, IL17RA, RCBTB1, ABHD6, SF1, PCLO, GPR161
